Cardiomegaly
Mus musculus, miEAA, miRWalk Diseases mature

microRNAs (5):
- mmu-miR-133a-3p
- mmu-miR-199b-3p
- mmu-miR-1a-3p
- mmu-miR-206-3p
- mmu-miR-21a-5p
